establishment of endothelial blood-brain barrier (GO:0014045)
Mus musculus, miEAA, GO Annotations indirect mature

microRNAs (1):
- mmu-miR-30a-5p
